Organism: Homo sapiens
Source: Alliance of Genome Resources disease annotations
Evidence codes: IAGP association of genotype and phenotype; IEA electronic annotation

Associated genes (1):
- AGRN (agrin): implicated, IAGP | implicated via orthology, IEA based on Agrn (Mmu)

Disease: congenital myasthenic syndrome 8
A congenital myasthenic syndrome characterized by autosomal recessive inheritance of prominent defects of both the pre- and postsynaptic regions and muscle weakness that has material basis in homozygous or compound heterozygous mutation in the AGRN gene on chromosome 1p.
Identifier: DOID:0110657
Synonyms: CMS8; CMSPPD; congenital myasthenic syndrome 8 with pre- and postsynaptic defects; congenital myasthenic syndrome due to agrin deficiency; congenital myasthenic syndrome, with pre- and postsynaptic defects
Parent terms: is a autosomal recessive disease; is a congenital myasthenic syndrome
